CAMK2B (calcium/calmodulin dependent protein kinase II beta)
Homo sapiens, KEA3, STRING.bind library

Content: physical partners from STRING

Interacting proteins (52):
CALML6 APBA1 APBA2 CALML4 CARD14 AKAP9 APBA3 CALML3 GRIN2A PLCB4 PLCB2 NEFL PLCB3 ACTN2 NLGN2 LIN7C CAMKK1 CAMK2G GRIN1 CALM2 GRIN2D CAMK2N2 CALM3 CARD10 DLG3
CAMKK2 NRXN3 PLCB1 RASGRF1 NLGN3 DLG5 LIN7A CALML5 CAMK4 DLG2 CAMK2D CARD11 CAMK2A RASGRF2 LIN7B DLG1 GRIN2C CALM1 NLGN4X NLGN1 GRIN2B MYLK PATJ MARCKS PDZD2
DLG4 MAP3K5
